Organism: Homo sapiens
Source: ChEA3 tissue library, heart
Content: genes co-expressed with the factor in samples of this tissue

Co-expressed genes (300):
PIGN, BLZF1, STXBP3, EXOC1, GPATCH11, IBTK, STX7, FKTN, ZHX1, ABRAXAS2, UTP14C, MSANTD4, KLHL20, STAM2, NBN, GPR180, ATP11B, RAB3GAP1, SEC22C, RPS6KC1, GNPDA2, ZMYM5, CNEP1R1, TLK1, FHIP2A,
MTDH, MINDY3, COG3, ANKIB1, TBC1D12, COG6, MIA3, NEK1, MTFR1, RNF170, TBK1, YME1L1, CRK, METTL8, PIGK, VAMP7, GOPC, URI1, EXOC5, PSMD5, WDR5B, SKIC3, SLC30A6, DNAJC13, WWC2,
TMEM184C, GTF2H1, PALS1, CCDC50, LMBRD2, ZNHIT6, SLC35F5, OSBPL8, MTMR6, VPS41, CLTC, CLIC4, IPO8, SPTLC2, ODR4, CUL2, MED23, DNAJC3, ZC3H7A, SECISBP2L, AKAP10, ASTE1, EDEM3, RAB22A, VPS4B,
KLHDC10, MAP3K7, CLINT1, ATF6, BTBD10, ATF2, SPAG9, HACD4, PIK3CA, KCTD18, PARD3B, BAG5, NIPAL2, MTRF1, ATG5, YIPF6, EIF2S1, FNDC3B, ITGAV, SCFD1, AP4E1, AZI2, KLHL9, ERMARD, DCAF17,
CDC50A, STT3B, SNX7, AGPS, SCAF11, CMTR2, CAPN7, SSR3, RP2, EXOC8, TBC1D19, ARHGAP12, ORC5, UFM1, SCARB2, ZNF224, ZNF432, SEC23IP, AGGF1, FAM8A1, IFNAR1, RBM45, ZDHHC6, AP3M2, MAN1A2,
PICALM, ZNF502, TMEM131, UGGT1, SEC22A, GFPT1, TTC27, NPHP3, RABL3, TAPT1, CEPT1, WDR47, CPPED1, RNF6, VPS54, ARHGAP21, LEPROT, DPY19L1, GNAQ, SPCS3, SOCS4, KRIT1, DLG1, DDX59, LMAN1,
CGGBP1, SLC71A1, ZDHHC17, PRORP, CNST, KIF3A, NAPB, ZCCHC4, POLH, AGFG1, SDAD1, TMED10, ZFR, PRELID3B, ZNF654, ERGIC2, ARB2A, AKAP11, MCFD2, DCTN4, ATRN, C10orf88, RASA1, PHAX, ZNF585B,
GORAB, USP32, PJA2, NCK1, TMEM181, CDC27, ARL6, INTS13, OGFOD1, BRCC3, ADAM10, FKBP14, TRNT1, TRIM37, SWAP70, RAPH1, ABI1, SYNJ1, BBX, ENTPD5, RAB30, SERINC1, FKBP15, SEPSECS, NAA35,
MTMR2, SCYL3, MBTPS2, ZNF542P, CAMSAP2, ARID4B, LIG4, UPRT, KIF16B, UBA6, APC, ZMPSTE24, TMEM47, PIK3R4, USO1, SSR1, IRAK4, GNG12, TXNDC9, YTHDC2, TTC14, SMIM13, WDR44, PEX13, PIK3C3,
USP53, EEA1, SRBD1, FIG4, AP3B1, RMND1, APPBP2, ASCC3, AASDH, NADK2, STX2, RASA2, RSPRY1, LAMP2, TCP11L1, OXSR1, SRPK2, ARFGEF1, ZBTB6, FZD6, HBP1, APH1B, INVS, OSBPL3, PIGF,
TRAPPC6B, TBCCD1, LRP12, WDFY1, USP8, FBXO28, TMEM263, DCAF10, MAP3K2, CD2AP, PRRG1, MTMR9, ATP2C1, FAM171B, STYX, TNPO1, HCFC2, NMT2, VPS35, BBS10, TOPORS, AP1AR, SPIRE1, FBXL3, ACTR2,
DPP8, RNASEL, ABCA11P, ERLEC1, FOXN2, ACTR3, DSTNP1, SPRY3, FAIM, DYNLT3, TM9SF3, ZMYM6, ZFP91, DDHD2, DHX32, DCUN1D4, ZSCAN26, ZNF558, ZDHHC13, SLC35B3, WASHC4, ITCH, LAMTOR3, TTC8, KIF5B

Transcription factor: ZFP28 (ZFP28 zinc finger protein)
